# protein N-terminal-methionine acetyltransferase activity

Organism: Drosophila melanogaster
Source: Gene Ontology annotations
Aspect: molecular function
Evidence codes: IEA electronic annotation

Catalysis of the reaction: acetyl-CoA + N-terminal L-methionyl-[protein] = CoA + H+ + N-terminal N(alpha)-acetyl-L-methionyl-[protein].

Genes annotated directly: enables, IEA (6):
- CG31730 (uncharacterized protein)
- Naa20A (N(alpha)-acetyltransferase 20 A)
- Naa20B (N(alpha)-acetyltransferase 20 B)
- Naa30A (N(alpha)-acetyltransferase 30 A)
- Naa60 (N(alpha)-acetyltransferase 60)
- san (separation anxiety)

Identifier: GO:0120518
Synonyms: peptide-methionine-alpha-N-acetyltransferase activity
Parent terms: is a protein-N-terminal amino-acid acetyltransferase activity
